Life stage: 204 min post first-cleavage Ce
Species: Caenorhabditis elegans
Database: WormBase development annotations
Description: The time period encompassing the 204th minute post first cleavage at 20 Centigrade with respect to Sulston's lineage tree.
Identifier: WBls:0000315
Parent terms: is a occurrent; is a C. elegans life stage occurring during gastrulation; part of gastrulating embryo Ce

Genes expressed at this stage: WBPaper00040986 (112):
lin-11 lgmn-1 nhr-25 unc-130 nhr-67 ceh-21 saeg-2 hlh-26 nhr-79 vab-7 tbx-8 ceh-27 zip-8 ref-2 madf-10 gadr-1 sma-9 hsp-3 egl-5 swsn-7 mir-57 aptf-4 lin-26 pros-1 C50F7.5
sdz-38 nob-1 elt-1 ceh-16 tbx-35 ceh-6 pal-1 pbrm-1 mab-5 ref-1 nhr-68 eef-1A.1 pax-3 dsl-1 nhr-57 pgp-3 fkh-4 cdc-5L cwn-1 hmg-1.2 hlh-16 R144.3 nhr-69 elt-2 nhr-49
cnd-1 alr-1 sdz-28 eor-1 C25D7.10 lin-39 tps-2 hmg-11 egl-27 sup-37 T22C8.3 skr-8 dpl-1 dpy-31 rbm-26 pha-4 lin-1 nfyb-1 dmd-4 nhr-171 mnm-2 zip-9 pgp-2 attf-2 isw-1
ceh-43 lin-32 hlh-3 elt-6 lsy-27 mml-1 tbx-38 moe-3 F16B12.6 nhr-23 F21D5.9 mel-28 cep-1 B0310.2 lir-2 rad-54.L2 pes-1 hnd-1 die-1 irx-1 myrf-2 attf-4 ceh-36 sea-1 glp-1
hlh-1 tlp-1 ZK185.1 tbx-11 mep-1 ceh-41 lin-13 tbx-9 dhhc-10 his-72 ttx-3 nhr-2
